# gamma-tubulin complex localization

Organism: Arabidopsis thaliana
Source: Gene Ontology annotations
Aspect: biological process
Evidence codes: IEA electronic annotation; IMP mutant phenotype

Any process in which a gamma-tubulin complex is transported to, or maintained in, a specific location.

Genes annotated directly (3):
- GIP1: involved in, IEA
- GIP2 (mitotic-spindle organizing 1B-like protein (DUF3743)): involved in, IEA
- AT5G17410 (Spc97 / Spc98 family of spindle pole body (SBP) component): involved in, IMP PMID:19509058

Identifier: GO:0033566
Synonyms: establishment and maintenance of gamma-tubulin complex localization; gamma-tubulin complex localisation
Parent terms: is a protein-containing complex localization
